Organism: Homo sapiens
Source: miEAA, NPInter mature

microRNAs (81):
- hsa-miR-101-3p
- hsa-miR-10b-3p
- hsa-miR-1179
- hsa-miR-1229-3p
- hsa-miR-125b-2-3p
- hsa-miR-129-2-3p
- hsa-miR-1304-5p
- hsa-miR-139-3p
- hsa-miR-141-3p
- hsa-miR-144-3p
- hsa-miR-153-3p
- hsa-miR-155-3p
- hsa-miR-188-3p
- hsa-miR-191-3p
- hsa-miR-199a-3p
- hsa-miR-199a-5p
- hsa-miR-199b-3p
- hsa-miR-199b-5p
- hsa-miR-19a-3p
- hsa-miR-19b-1-5p
- hsa-miR-19b-2-5p
- hsa-miR-200a-3p
- hsa-miR-200a-5p
- hsa-miR-202-3p
- hsa-miR-2054
- hsa-miR-20a-3p
- hsa-miR-218-1-3p
- hsa-miR-222-3p
- hsa-miR-224-3p
- hsa-miR-2276-3p
- hsa-miR-296-3p
- hsa-miR-297
- hsa-miR-30a-3p
- hsa-miR-30b-3p
- hsa-miR-30c-1-3p
- hsa-miR-30c-2-3p
- hsa-miR-30d-3p
- hsa-miR-30e-3p
- hsa-miR-3129-5p
- hsa-miR-3140-3p
- hsa-miR-3163
- hsa-miR-337-3p
- hsa-miR-33a-3p
- hsa-miR-33b-3p
- hsa-miR-34c-3p
- hsa-miR-361-3p
- hsa-miR-369-3p
- hsa-miR-371a-3p
- hsa-miR-374c-5p
- hsa-miR-375-3p
- hsa-miR-380-3p
- hsa-miR-384
- hsa-miR-410-3p
- hsa-miR-4256
- hsa-miR-4279
- hsa-miR-4282
- hsa-miR-4312
- hsa-miR-4314
- hsa-miR-450b-3p
- hsa-miR-493-3p
- hsa-miR-507
- hsa-miR-519a-3p
- hsa-miR-519b-3p
- hsa-miR-519c-3p
- hsa-miR-539-5p
- hsa-miR-548p
- hsa-miR-548t-5p
- hsa-miR-557
- hsa-miR-573
- hsa-miR-580-3p
- hsa-miR-582-3p
- hsa-miR-586
- hsa-miR-593-3p
- hsa-miR-595
- hsa-miR-604
- hsa-miR-634
- hsa-miR-647
- hsa-miR-654-3p
- hsa-miR-655-3p
- hsa-miR-892b
- hsa-miR-96-3p

microRNA set: PITPNB
